Organism: Canis lupus familiaris
Source: Gene Ontology annotations
Aspect: molecular function
Evidence codes: IEA electronic annotation

Genes annotated directly (1):
- UHRF1 (ubiquitin like with PHD and ring finger domains 1): enables, IEA

Further genes annotated to more specific terms (2):
HLTF, PHF7

GO term: histone H3 ubiquitin ligase activity
Catalysis of the transfer of ubiquitin to a histone H3 substrate.
Identifier: GO:0141055
Parent terms: is a histone ubiquitin ligase activity
Child terms with annotated genes: histone H3K23 ubiquitin ligase activity (2); histone H3K18 ubiquitin ligase activity (1); histone H3K14 ubiquitin ligase activity (2)
